LUAL
Caenorhabditis elegans, Alliance of Genome Resources curated wild-type expression

Interneuron, short process in posterior ventral cord

Identifier: WBbt:0004493
Parent terms: is a lumbar left ganglion neuron; is a LUA

Genes expressed here (40):
- nsy-7 (Transcription factor nsy-7): (L4 larva Ce, in situ reporter) PMID:32814896
- pdf-1 (Pigment dispersing factor homolog pdf-1): (Nematoda Life Stage, in situ reporter) PMID:33378642; (Nematoda Life Stage, in situ reporter) PMID:23143519
- unc-9 (Innexin;Innexin unc-9): (Nematoda Life Stage, in situ reporter) PMID:19621339
- ceh-74 (Homeobox domain-containing protein): (L4 larva Ce, in situ reporter) PMID:32814896
- inx-11 (Innexin;Innexin-11): (Nematoda Life Stage, in situ reporter) PMID:19621339
- flp-26 (GGAGEPLAFSPDMLSLRF-amide): (Nematoda Life Stage, in situ reporter) PMID:33378642
- gpa-10 (Guanine nucleotide-binding protein alpha-10 subunit): (Nematoda Life Stage, in situ reporter) PMID:10192394
- ceh-89 (Homeodomain-only protein): (L4 larva Ce, expression assay) PMID:32814896
- ceh-88 (Homeobox domain-containing protein): (L4 larva Ce, in situ reporter) PMID:32814896
- seb-3 (G_PROTEIN_RECEP_F2_4 domain-containing protein): (Nematoda Life Stage, in situ reporter) PMID:27321013
- egl-5 (Homeobox protein egl-5): (Nematoda Life Stage, in situ reporter) PMID:35226663; (L4 larva Ce, in situ reporter) PMID:32814896
- ceh-30 (Homeobox protein ceh-30): (L4 larva Ce, in situ reporter) PMID:32814896
- itr-1 (Inositol 1,4,5-trisphosphate receptor itr-1): (Nematoda Life Stage, in situ reporter) PMID:10499793
- flp-20 (FMRF-Like Peptide): (Nematoda Life Stage, in situ reporter) PMID:15236235; (Nematoda Life Stage, in situ reporter) PMID:30146306; 1 more
- ocr-2 (Ion transport domain-containing protein): (Nematoda Life Stage, in situ reporter) PMID:33378642
- ceh-21 (Homeobox protein ceh-21): (L4 larva Ce, in situ reporter) PMID:32814896
- nlp-13 (Neuropeptide-Like Protein): (Nematoda Life Stage, in situ reporter) PMID:11717458
- cfi-1 (AT-rich interactive domain-containing protein cfi-1): (Nematoda Life Stage, immunohistochemistry) PMID:11959845
- zfh-2 (Zinc Finger and Homeobox;Zinc finger homeobox protein 4;Zinc finger protein): (L4 larva Ce, expression assay) PMID:32814896
- eat-4 (Major facilitator superfamily (MFS) profile domain-containing protein;putative vesicular glutamate transporter eat-4): (Nematoda Life Stage, in situ reporter) PMID:24243022; (Nematoda Life Stage, in situ reporter) PMID:9870947; 1 more
- egl-43 (Zinc finger protein egl-43): (Nematoda Life Stage, immunohistochemistry) PMID:10049362
- gpla-1 (Bursicon): (Nematoda Life Stage, immunohistochemistry) PMID:19735483
- inx-7 (Innexin;Innexin-7): (Nematoda Life Stage, in situ reporter) PMID:19621339
- srab-12 (Serpentine Receptor, class AB (class A-like)): (Nematoda Life Stage, in situ reporter) PMID:15618405
- sgk-1 (Serine/threonine-protein kinase sgk-1): (Nematoda Life Stage, in situ reporter) PMID:15068796
- inx-13 (Innexin): (Nematoda Life Stage, in situ reporter) PMID:19621339
- ceh-100 (Homeobox domain-containing protein): (L4 larva Ce, expression assay) PMID:32814896
- lin-41 (Protein lin-41): (Nematoda Life Stage, expression assay) PMID:35622497
- ceh-58 (Homeobox domain-containing protein): (L4 larva Ce, expression assay) PMID:32814896
- ser-2 (G-protein coupled receptors family 1 profile domain-containing protein;Tyramine receptor Ser-2): (Nematoda Life Stage, in situ reporter) PMID:14568548
- ceh-38 (Homeobox protein ceh-38;One cut domain family member): (L4 larva Ce, in situ reporter) PMID:32814896
- daf-5 (Ski protein homolog): (Nematoda Life Stage, in situ reporter) PMID:14992718
- flp-11 (SPLDEEDFAPESPLQ-amide): (Nematoda Life Stage, in situ reporter) PMID:15236235
- ceh-48 (One cut domain family member): (L4 larva Ce, in situ reporter) PMID:32814896
- glr-5 (GLutamate Receptor family (AMPA)): (Nematoda Life Stage, in situ reporter) PMID:11222641
- ceh-41 (Homeobox domain-containing protein): (L4 larva Ce, in situ reporter) PMID:32814896
- ceh-44 (Homeobox protein cut-like ceh-44): (L4 larva Ce, expression assay) PMID:32814896
- zag-1 (Zinc finger E-box-binding homeobox protein zag-1): (L4 larva Ce, in situ reporter) PMID:32814896; (Nematoda Life Stage, in situ reporter) PMID:30291162
- ceh-39 (Homeobox protein ceh-39): (L4 larva Ce, in situ reporter) PMID:32814896
- ceh-82 (Homeobox domain-containing protein): (L4 larva Ce, in situ reporter) PMID:32814896
